REV3L
Homo sapiens, Harmonizome dataset MSigDB Cancer Gene Co-expression Modules

REV3-like, polymerase (DNA directed), zeta, catalytic subunit.  (NCBI Entrez Gene Database, 5980)

Link: http://www.broadinstitute.org/gsea/msigdb/cards/MORF_REV3L
Set type: co-expressed gene
Association: gene-gene associations by co-expression of genes across collections of microarray samples
Measurement: gene expression by microarray or RNA-seq

Genes (57):
ATP6V0A2 ATRX BRCA1 CDK8 CDYL CETN3 CHD3 CHD9 CLPX CPSF4 DIMT1 EP400 FAM91A1 FANCI FRYL GPATCH8 IGBP1 INPP5E JRK KLHDC10 MFN1 MSH3 NFATC2IP NFYB NKRF
NMT1 NUBP1 OSR1 PAXIP1 PCF11 PDXDC1 PIAS2 PIGF POP4 PPP1R3D PPP5C PSMF1 REV3L RNF14 RSU1 SCAMP1 SEC23IP SNX4 SPAST SSR1 STXBP3 TAF2 TAF5L TBCE TBPL1
TMEM11 TPR TTI1 TTLL5 UBE4B ZBTB22 ZNF500
